Apoptosis suppressors, FerrDb: gene and evidence
Organism: Homo sapiens

KIFAP3: GOBP: negative regulation of apoptotic process [KIFAP3 inhibits Apoptosis; go]
GHSR: GOBP: negative regulation of apoptotic process [GHSR inhibits Apoptosis; go]
TSC22D3: GOBP: negative regulation of apoptotic process [TSC22D3 inhibits Apoptosis; go]
MSH2: GOBP: negative regulation of apoptotic process [MSH2 inhibits Apoptosis; go]
MNT: GOBP: negative regulation of apoptotic process [MNT inhibits Apoptosis; go]
APBB2: GOBP: negative regulation of apoptotic process [APBB2 inhibits Apoptosis; go]
ARF4: GOBP: negative regulation of apoptotic process [ARF4 inhibits Apoptosis; go]
HYOU1: GOBP: negative regulation of apoptotic process [HYOU1 inhibits Apoptosis; go]
BMP7: GOBP: negative regulation of apoptotic process [BMP7 inhibits Apoptosis; go]
ALOX12: GOBP: negative regulation of apoptotic process [ALOX12 inhibits Apoptosis; go]
PIM1: GOBP: negative regulation of apoptotic process [PIM1 inhibits Apoptosis; go]
PTPN1: GOBP: negative regulation of apoptotic process [PTPN1 inhibits Apoptosis; go]
FLNA: GOBP: negative regulation of apoptotic process [FLNA inhibits Apoptosis; go]
CTNS: GOBP: negative regulation of apoptotic process [CTNS inhibits Apoptosis; go]
PTTG1IP: GOBP: negative regulation of apoptotic process [PTTG1IP inhibits Apoptosis; go]
SLC35F6: GOBP: negative regulation of apoptotic process [SLC35F6 inhibits Apoptosis; go]
BAG3: GOBP: negative regulation of apoptotic process [BAG3 inhibits Apoptosis; go]
EN1: GOBP: negative regulation of apoptotic process [EN1 inhibits Apoptosis; go]
HNRNPK: GOBP: negative regulation of apoptotic process [HNRNPK inhibits Apoptosis; go]
STK40: GOBP: negative regulation of apoptotic process [STK40 inhibits Apoptosis; go]
PELI3: GOBP: negative regulation of apoptotic process [PELI3 inhibits Apoptosis; go]
PROK2: GOBP: negative regulation of apoptotic process [PROK2 inhibits Apoptosis; go]
TMBIM4: GOBP: negative regulation of apoptotic process [TMBIM4 inhibits Apoptosis; go]
ARMC10: GOBP: negative regulation of apoptotic process [ARMC10 inhibits Apoptosis; go]
MTRNR2L1: GOBP: negative regulation of apoptotic process [MTRNR2L1 inhibits Apoptosis; go]
